Organism: Homo sapiens
Source: DrugCentral

Targets (5):
- SCN4B (sodium voltage-gated channel beta subunit 4): ion channel
- SCN2B (sodium voltage-gated channel beta subunit 2): ion channel
- SCN5A (sodium voltage-gated channel alpha subunit 5): ion channel
- SCN3B (sodium voltage-gated channel beta subunit 3): ion channel
- SCN1B (sodium voltage-gated channel beta subunit 1): ion channel

Compound: encainide
